# MP:0006414 decreased T cell apoptosis

Organism: Mus musculus
Source: Enrichr library MGI Mammalian Phenotype 2017
Set type: genes associated with a phenotype

Genes (15):
Nr3c1, Gzmb, Cd274, Casp9, Cyp11a1, Rhoh, Trp53, Def6, Map2k3, Mapk8, Mapk9, Bcl2l11, Bmf, Ccdc86, Prkcq
